carbohydrate derivative biosynthetic process
Xenopus tropicalis, Gene Ontology annotations

The chemical reactions and pathways resulting in the formation of carbohydrate derivative.

Identifier: GO:1901137
Synonyms: carbohydrate derivative anabolism; carbohydrate derivative biosynthesis; carbohydrate derivative formation; carbohydrate derivative synthesis
Parent terms: is a biosynthetic process; is a carbohydrate derivative metabolic process
Child terms with annotated genes: aminoglycan biosynthetic process (24); dolichol-linked oligosaccharide biosynthetic process (12); glycoprotein biosynthetic process (240); nucleotide-sugar biosynthetic process (19); glycolipid biosynthetic process (54); glyceraldehyde-3-phosphate biosynthetic process (1); glycerol-3-phosphate biosynthetic process (2); amino sugar biosynthetic process (8); deoxyribose phosphate biosynthetic process (7); ribose phosphate biosynthetic process (97); glycosyl compound biosynthetic process (13)
Aspect: biological process
Further genes annotated only to more specific terms: 418
Evidence codes: IEA electronic annotation

Genes annotated directly: acts upstream of or within, IEA (6):
gfpt1, st6galnac2, uckl1, gfpt2, LOC116407971, st6galnac1
